steryl-beta-glucosidase activity
Saccharomyces cerevisiae S288C, Gene Ontology annotations

Catalysis of the reaction: cholesteryl-beta-D-glucoside + H2O = D-glucose + cholesterol.

Identifier: GO:0050295
Synonyms: steryl-b-glucosidase activity
Parent terms: is a beta-glucosidase activity
Aspect: molecular function
Evidence codes: IBA biological aspect of ancestor; IDA direct assay

Genes annotated directly (1):
- EGH1 (hydrolase): enables, IDA PMID:26116408; IBA
